cisapride
Rattus norvegicus, DrugCentral

Targets (18):
- Adra1a (adrenoceptor alpha 1A): pKi 7.52; gpcr
- Adra1b (adrenoceptor alpha 1B): pKi 8.063; gpcr
- Adra2a (adrenoceptor alpha 2A): pKi 7.52; gpcr
- Adra2b (adrenoceptor alpha 2B): pKi 5.35; gpcr
- Adra2c (adrenoceptor alpha 2C): pKi 5.35; gpcr
- Drd1 (dopamine receptor D1): pKi 5.77; gpcr
- Drd2 (dopamine receptor D2): pKi 6.64; gpcr
- Htr1a (5-hydroxytryptamine receptor 1A): pIC50 5.35; gpcr
- Htr1b (5-hydroxytryptamine receptor 1B): pIC50 5.35; gpcr
- Htr1d (5-hydroxytryptamine receptor 1D): pIC50 5.35; gpcr
- Htr1f (5-hydroxytryptamine receptor 1F): pIC50 5.35; gpcr
- Htr2a (5-hydroxytryptamine receptor 2A): pKi 8.21; gpcr
- Htr2b (5-hydroxytryptamine receptor 2B): pKi 8.21; gpcr
- Htr2c (5-hydroxytryptamine receptor 2C): pKi 8.21; gpcr
- Htr3a (5-hydroxytryptamine receptor 3A): pKi 7.02; ion channel
- Htr3b (5-hydroxytryptamine receptor 3B): pKi 7.02; ion channel
- Htr4 (5-hydroxytryptamine receptor 4): agonist; pKi 8; gpcr
- Pgrmc1 (progesterone receptor membrane component 1): pKi 6.963; membrane receptor
